Disease: autosomal recessive limb-girdle muscular dystrophy type 2Y
Species: Danio rerio
Database: Alliance of Genome Resources disease annotations
Description: An autosomal recessive limb-girdle muscular dystrophy that has material basis in homozygous mutation in the TOR1AIP1 gene on chromosome 1q24.
Identifier: DOID:0110289
Synonyms: autosomal recessive muscular dystrophy due to LAP1B deficiency; autosomal recessive muscular dystrophy due to Torsin-1A-interacting protein 1 deficiency; autosomal recessive myopathy with rigid spine and distal joint contractures; LGMD2Y; limb-girdle muscular dystrophy type 2Y; MRRSDC
Parent terms: is a autosomal recessive limb-girdle muscular dystrophy
Evidence codes: IEA electronic annotation

Associated genes (1):
- zgc:112962 (zgc:112962): implicated via orthology, IEA based on TOR1AIP1 (Hsa)
